COPB2 (Homo sapiens): relations recorded in curated interaction databases

COPB2 interacts with ABCF1 (DIP) [PMID 26751641]; ACBD3 (BioGRID) [PMID 35831314]; ACE2 (BioGRID) [PMID 36057605]; ACSL3 (BioGRID) [PMID 35271311]; ACTR1B (BioGRID) [PMID 35831314]; ADAR (BioGRID) [PMID 35271311]; AGO2 (BioGRID) [PMID 17932509]; AGO3 (BioGRID) [PMID 35271311]; AGR2 (BioGRID) [PMID 30575818]; ALDH3A2 (BioGRID) [PMID 35271311]; ALDH7A1 (BioGRID) [PMID 35271311]; ALK (IntAct/BioGRID) [PMID 35384245]; AP2A1 (DIP) [PMID 26751641]; APMAP (BioGRID) [PMID 35271311]; ARCN1 (BioGRID/HPRD) [PMID 8940050, 12388752, 14729954, 22939629, 26344197, 35271311 and 1 more]; ARF4 (BioGRID) [PMID 35271311]; ARF5 (BioGRID) [PMID 35271311]; ARF6 (BioGRID) [PMID 35271311]; ARHGAP24 (BioGRID) [PMID 36168627]; ARHGEF10L (BioGRID) [PMID 32203420]; ARL6IP1 (BioGRID) [PMID 35271311]; ATL1 (BioGRID) [PMID 35271311]; ATL2 (BioGRID) [PMID 35271311]; ATL3 (BioGRID) [PMID 35271311]; ATP1A1 (BioGRID) [PMID 35681168].
COPB2 interacts with ATP5F1D (IntAct/BioGRID) [PMID 28514442]; ATP6AP1 (BioGRID) [PMID 35271311]; ATP6AP2 (BioGRID) [PMID 35271311]; BAP1 (BioGRID) [PMID 34591877, 35446349]; BCAP31 (BioGRID) [PMID 35271311]; BECN1 (DIP) [PMID 24056303]; BET1L (HPRD) [PMID 12388752]; BIRC3 (BioGRID) [PMID 30948266]; BIRC6 (BioGRID) [PMID 35271311]; BRCA1 (BioGRID) [PMID 26831064]; BRD4 (BioGRID) [PMID 32416067]; BRF2 (IntAct) [PMID 17353931]; C19orf53 (DIP) [PMID 26751641]; CANX (IntAct/BioGRID) [PMID 29568061, 35271311]; CAPZB (BioGRID) [PMID 35271311]; CCDC115 (BioGRID) [PMID 35271311]; CCDC47 (BioGRID) [PMID 35271311]; CCNF (BioGRID) [PMID 36114006]; CD274 (BioGRID) [PMID 36376293]; CD74 (IntAct/BioGRID) [PMID 30833792]; CDC25A (BioGRID) [PMID 28675297]; CDC5L (IntAct/BioGRID) [PMID 20467437]; CDK4 (IntAct) [PMID 17353931]; CDK9 (BioGRID) [PMID 27684187]; CEP19 (IntAct/BioGRID) [PMID 26638075].
COPB2 interacts with CETN2 (IntAct/BioGRID) [PMID 26638075]; CFTR (IntAct/BioGRID) [PMID 26618866, 31324722, 36012204]; CHD1 (DIP) [PMID 26751641]; CHMP4C (BioGRID) [PMID 31586073]; CHUK (HPRD) [PMID 14743216]; CIAO1 (IntAct) [PMID 17353931]; CIBAR1 (BioGRID) [PMID 35271311]; CISD2 (BioGRID) [PMID 35271311]; CIT (BioGRID) [PMID 31586073]; CKAP4 (BioGRID) [PMID 34079125]; CLEC16A (BioGRID) [PMID 36538041]; CLMN (BioGRID) [PMID 35271311]; CNTRL (IntAct/BioGRID) [PMID 26638075]; COPA (BioGRID/HPRD) [PMID 8940050, 9482852, 9751720, 10921873, 12388752, 14729954 and 5 more]; COPB1 (BioGRID/HPRD) [PMID 8940050, 9482852, 9751720, 10921873, 10982407, 12388752 and 5 more]; COPE (BioGRID/HPRD) [PMID 9482852, 10921873, 12388752, 22939629, 33961781, 35271311]; COPG1 (IntAct/BioGRID/HPRD) [PMID 9751720, 10921873, 10982407, 12388752, 14729954, 22863883 and 6 more]; COPG2 (BioGRID/HPRD) [PMID 12388752, 14729954, 22939629, 35271311, 35831314]; COPZ1 (BioGRID) [PMID 22863883, 22939629, 26344197, 33961781, 35271311, 35831314]; COPZ2 (BioGRID/HPRD) [PMID 10982407, 33961781]; CPVL (BioGRID) [PMID 35271311]; CRYAA (BioGRID) [PMID 24453475]; CSNK2A2 (BioGRID) [PMID 35271311]; CUL3 (BioGRID) [PMID 25011449, 35563538]; CXADR (BioGRID) [PMID 34079125].
COPB2 interacts with CYB5A (BioGRID) [PMID 35271311]; CYLD (BioGRID) [PMID 31067453]; CYP51A1 (BioGRID) [PMID 35271311]; DBNL (BioGRID) [PMID 35831314]; DCTN5 (BioGRID) [PMID 35831314]; DDA1 (BioGRID) [PMID 20562859]; DDRGK1 (BioGRID) [PMID 32807901]; DDX24 (DIP) [PMID 26751641]; DDX39A (BioGRID) [PMID 35831314]; DEPDC1B (BioGRID) [PMID 32203420]; DHCR24 (BioGRID) [PMID 35271311]; DHRS3 (BioGRID) [PMID 35271311]; DHRS7 (BioGRID) [PMID 35271311]; DHX9 (DIP) [PMID 26751641]; E2F4 (BioGRID) [PMID 35253629]; EBAG9 (BioGRID) [PMID 34079125]; EDEM3 (BioGRID) [PMID 28366632]; EFTUD2 (BioGRID) [PMID 28515276]; EI24 (BioGRID) [PMID 35271311]; ELOVL5 (BioGRID) [PMID 34079125]; ELP1 (BioGRID) [PMID 35831314]; EMC2 (BioGRID) [PMID 27342126]; EMC4 (BioGRID) [PMID 27342126]; ENDOD1 (BioGRID) [PMID 35271311]; EP300 (BioGRID) [PMID 33742100].
COPB2 interacts with EPHA7 (IntAct/BioGRID) [PMID 35384245]; EPHA8 (IntAct/BioGRID) [PMID 35384245]; ERGIC1 (BioGRID) [PMID 35271311]; ERLIN1 (BioGRID) [PMID 35271311]; ERP44 (BioGRID) [PMID 35271311]; ESR2 (IntAct/BioGRID) [PMID 21182203, 25604459, 29509190]; ESYT1 (BioGRID) [PMID 35271311]; ESYT2 (BioGRID) [PMID 35271311]; FAM20C (BioGRID) [PMID 32149426]; FAM210A (BioGRID) [PMID 26472760]; FAS (BioGRID) [PMID 34917906]; FBXO6 (BioGRID) [PMID 22268729]; FGFR1 (IntAct/BioGRID) [PMID 35384245]; FLT4 (IntAct/BioGRID) [PMID 35384245]; FZR1 (BioGRID) [PMID 33306668]; G3BP1 (BioGRID) [PMID 35831314]; GANAB (BioGRID) [PMID 35831314]; GDPD1 (BioGRID) [PMID 35271311]; GIPC1 (IntAct) [PMID 17353931]; GOLPH3 (BioGRID) [PMID 34473204]; GOLPH3L (BioGRID) [PMID 34473204]; GORAB (BioGRID) [PMID 30631079]; GRAMD1A (BioGRID) [PMID 35271311]; GSK3B (BioGRID) [PMID 30711629]; GSTK1 (IntAct) [PMID 17353931].
COPB2 interacts with HDAC5 (BioGRID) [PMID 21081666]; HERC2 (IntAct/BioGRID) [PMID 25476789, 29426014]; HEXIM1 (BioGRID) [PMID 29845934]; HNF4A (BIND) [PMID 14988562]; HNRNPA1 (BioGRID) [PMID 35271311]; HNRNPA2B1 (BioGRID) [PMID 35271311]; HNRNPA3 (BioGRID) [PMID 35271311]; HNRNPC (BioGRID) [PMID 35271311]; HNRNPDL (BioGRID) [PMID 35271311]; HNRNPL (BioGRID) [PMID 35271311]; HNRNPM (BioGRID) [PMID 35271311]; HNRNPU (BioGRID) [PMID 35831314]; HSD17B11 (BioGRID) [PMID 35271311]; HSD17B12 (BioGRID) [PMID 35271311]; HSPA1A (BioGRID) [PMID 32687490]; HSPA1B (BioGRID) [PMID 32687490]; HSPA7 (BioGRID) [PMID 32687490]; HUWE1 (BioGRID) [PMID 25147182]; IFNAR1 (BioGRID) [PMID 35271311]; IKBKG (HPRD) [PMID 14743216]; ILF3 (BioGRID) [PMID 35271311]; ILK (IntAct/BioGRID) [PMID 17353931]; ILVBL (BioGRID) [PMID 35271311]; INS (BioGRID) [PMID 32457219]; INSIG2 (BioGRID) [PMID 32322062].
COPB2 interacts with INSR (IntAct/BioGRID) [PMID 35384245]; INTS3 (BioGRID) [PMID 35831314]; ISG15 (BioGRID) [PMID 33024031]; ITCH (BioGRID) [PMID 35271311]; ITGA6 (BioGRID) [PMID 35271311]; JUN (IntAct) [PMID 25609649]; KBTBD4 (BioGRID) [PMID 33417871]; KCNJ10 (BioGRID) [PMID 26186194]; KDM1A (IntAct/DIP) [PMID 26751641]; KDSR (BioGRID) [PMID 35271311]; KIF14 (BioGRID) [PMID 31586073]; KIF20A (BioGRID) [PMID 31586073]; KIF2A (DIP) [PMID 26751641]; KLC4 (BioGRID) [PMID 22863883]; LARP7 (BioGRID) [PMID 29845934]; LBR (BioGRID) [PMID 35271311]; LCLAT1 (BioGRID) [PMID 35271311]; LMAN1 (BioGRID) [PMID 22337587]; LMBR1L (BioGRID) [PMID 31073040]; LRCH3 (BioGRID) [PMID 35271311]; LRRK2 (IntAct/BioGRID) [PMID 31046837]; LTA4H (BioGRID) [PMID 35271311]; MAGEA6 (IntAct) [PMID 17353931]; MAPT (IntAct) [PMID 35063084]; MATR3 (BioGRID) [PMID 29884807, 35271311, 35831314].
COPB2 interacts with MCC (IntAct) [PMID 17353931]; MCM2 (BioGRID) [PMID 35831314]; MCM4 (BioGRID) [PMID 35831314]; MCM6 (BioGRID) [PMID 35831314]; MCM7 (BioGRID) [PMID 35831314]; MCM8 (BioGRID) [PMID 35271311]; MCPH1 (BioGRID) [PMID 29150431]; MEPCE (BioGRID) [PMID 29845934]; MFHAS1 (IntAct/BioGRID) [PMID 29513927]; MICAL2 (BioGRID) [PMID 35271311]; MINDY3 (BioGRID) [PMID 35831314]; MLST8 (BioGRID) [PMID 35271311]; MRPL24 (BioGRID) [PMID 35271311]; MSRA (BioGRID) [PMID 32456285]; MTHFD1 (DIP) [PMID 26751641]; MUSK (IntAct/BioGRID) [PMID 35384245]; MYC (IntAct/BioGRID) [PMID 17353931, 29467282]; MYEF2 (BioGRID) [PMID 35271311]; MYL9 (HPRD) [PMID 14743216]; MYO6 (BioGRID) [PMID 26950368]; NBAS (IntAct/DIP/BioGRID) [PMID 24056303, 35271311]; NDC1 (BioGRID) [PMID 35271311]; NDN (IntAct/BioGRID) [PMID 32529326]; NDRG1 (IntAct/BioGRID/HPRD) [PMID 17220478]; NELFCD (BioGRID) [PMID 17353931].
COPB2 interacts with NFKB1 (IntAct/DIP/BioGRID/HPRD) [PMID 14743216, 21988832, 25609649, 27609421, 35140242, 35831314]; NFKB2 (BioGRID/HPRD) [PMID 14743216, 35831314]; NFKBIA (BioGRID/HPRD) [PMID 14743216, 35831314]; NFKBIE (HPRD) [PMID 14743216]; NIPSNAP2 (DIP) [PMID 26751641]; NOLC1 (BioGRID) [PMID 35271311]; NONO (BioGRID) [PMID 35271311]; NSDHL (BioGRID) [PMID 35271311]; NSF (BioGRID) [PMID 35271311]; NTRK1 (IntAct/BioGRID) [PMID 25921289, 35384245]; NTRK3 (IntAct/BioGRID) [PMID 35384245]; NUDCD1 (IntAct/BioGRID) [PMID 25036637, 35271311]; ONECUT1 (BIND) [PMID 14988562]; OSBPL8 (BioGRID) [PMID 35271311]; OST4 (BioGRID) [PMID 35271311]; P2RY6 (IntAct/BioGRID) [PMID 30833792]; PAK4 (IntAct) [PMID 29100370]; PHF23 (BioGRID) [PMID 35831314]; PIH1D1 (BioGRID) [PMID 28515276]; PIK3C3 (DIP) [PMID 24056303]; PLCB4 (DIP) [PMID 26751641]; PLCH1 (BioGRID) [PMID 35831314]; PLEKHA2 (BioGRID) [PMID 19786618]; PLEKHA4 (BioGRID) [PMID 31091453]; PLEKHA5 (BioGRID) [PMID 35952650].
COPB2 interacts with PMAIP1 (BioGRID) [PMID 32913203]; POLR1A (BioGRID) [PMID 35831314]; POLR1B (BioGRID) [PMID 35831314]; POMK (IntAct/BioGRID) [PMID 32707033]; PPIP5K2 (BioGRID) [PMID 35271311]; PPM1G (IntAct/BioGRID) [PMID 27880917, 35271311]; PPP4R3A (BioGRID) [PMID 35831314]; PRAF2 (BioGRID) [PMID 35271311]; PRDX1 (DIP) [PMID 26751641]; PRDX2 (BioGRID) [PMID 35271311]; PRDX4 (BioGRID) [PMID 35271311]; PRKAB1 (IntAct) [PMID 17353931]; PRKCE (BioGRID/HPRD) [PMID 9360998, 11897493]; PRKN (BioGRID) [PMID 35256949, 35509820]; PRPF39 (BioGRID) [PMID 35831314]; PSD3 (BioGRID) [PMID 35271311]; PTBP1 (BioGRID) [PMID 35271311]; PTBP3 (BioGRID) [PMID 35271311]; RAB18 (BioGRID) [PMID 35271311]; RAB3GAP1 (BioGRID) [PMID 35271311]; RAB3GAP2 (BioGRID) [PMID 35271311]; RAD18 (BioGRID) [PMID 27377895]; RAD21 (BioGRID) [PMID 35831314]; RALY (BioGRID) [PMID 35271311]; RBM39 (BioGRID) [PMID 28302793].
COPB2 interacts with RCN1 (BioGRID) [PMID 35271311]; RDH11 (BioGRID) [PMID 35271311]; RECQL4 (BioGRID) [PMID 29229926]; REEP4 (BioGRID) [PMID 35271311]; REEP5 (BioGRID) [PMID 35271311]; REL (BioGRID/HPRD) [PMID 14743216, 35831314]; RELA (BioGRID/HPRD) [PMID 14743216, 35831314]; RER1 (BioGRID) [PMID 35271311]; RGS2 (BioGRID/HPRD) [PMID 10982407]; RGS4 (BioGRID/HPRD) [PMID 10982407]; RHBDD1 (BioGRID) [PMID 36857408]; RIN3 (IntAct/BioGRID) [PMID 32552912]; RINT1 (IntAct/DIP) [PMID 24056303]; RNF123 (BioGRID) [PMID 29676528]; RNF126 (BioGRID) [PMID 26508657]; RNF2 (BioGRID) [PMID 24457600]; RNF31 (BioGRID) [PMID 27545878]; RNF4 (BioGRID) [PMID 32521226]; ROS1 (IntAct/BioGRID) [PMID 35384245]; RPS6KB2 (IntAct/BioGRID) [PMID 32707033]; RTCA (IntAct) [PMID 17353931]; RTN2 (BioGRID) [PMID 35271311]; RTN3 (BioGRID) [PMID 35271311]; RTN4 (BioGRID) [PMID 35271311]; RUFY1 (BioGRID) [PMID 22863883, 36282215].
COPB2 interacts with SACM1L (BIND/BioGRID/HPRD) [PMID 14527956, 35271311]; SCFD1 (BioGRID) [PMID 35271311]; SCYL1 (BioGRID) [PMID 30631079, 35271311, 35831314]; SCYL3 (IntAct/BioGRID) [PMID 32707033, 35271311]; SEC62 (BioGRID) [PMID 33961781, 34079125]; SELENOI (BioGRID) [PMID 35271311]; SEPTIN11 (BioGRID) [PMID 35271311]; SEPTIN2 (BioGRID) [PMID 35271311]; SEPTIN3 (BioGRID) [PMID 35271311]; SEPTIN5 (BioGRID) [PMID 35271311]; SEPTIN6 (BioGRID) [PMID 35271311]; SEPTIN7 (BioGRID) [PMID 35271311]; SEPTIN8 (BioGRID) [PMID 35271311]; SERPINH1 (BioGRID) [PMID 35271311]; SFPQ (DIP) [PMID 26751641]; SH3GLB1 (DIP) [PMID 24056303]; SIK3 (IntAct/BioGRID) [PMID 32707033]; SIRT7 (BioGRID) [PMID 22586326]; SLC15A3 (IntAct/BioGRID) [PMID 30833792]; SLC16A11 (IntAct) [PMID 28666119]; SLMAP (BioGRID) [PMID 35271311]; SMC2 (DIP) [PMID 26751641]; SMC3 (BioGRID) [PMID 35831314]; SMIM11 (BioGRID) [PMID 35271311]; SMURF1 (BioGRID) [PMID 34662580].
COPB2 interacts with SNW1 (IntAct) [PMID 20467437]; SPAG9 (BioGRID) [PMID 35831314]; SPTLC1 (BioGRID) [PMID 35271311]; SRPK1 (BioGRID) [PMID 35831314]; SRSF3 (DIP) [PMID 26751641]; SSR1 (BioGRID) [PMID 34079125]; STAM2 (BioGRID) [PMID 35271311]; STAT3 (IntAct/BioGRID) [PMID 35140242]; STAU1 (BioGRID) [PMID 30948266, 36232890]; STIP1 (BioGRID) [PMID 33239621]; STX18 (DIP) [PMID 24056303]; STX4 (BioGRID) [PMID 34079125]; STX6 (BioGRID) [PMID 34079125]; STYK1 (IntAct/BioGRID) [PMID 35384245]; SUGP2 (BioGRID) [PMID 35271311]; SUMO2 (BioGRID) [PMID 32786267]; SUN2 (BioGRID) [PMID 35271311]; SURF4 (BioGRID) [PMID 35271311]; SWSAP1 (IntAct) [PMID 31665741]; TBCC (BioGRID) [PMID 35271311]; TBK1 (BioGRID) [PMID 37506885]; TELO2 (BioGRID) [PMID 22863883]; TEX264 (BioGRID) [PMID 35271311]; TGFBR2 (BioGRID) [PMID 28443643]; TGOLN2 (IntAct/BioGRID) [PMID 29568061].
COPB2 interacts with TJP1 (BioGRID) [PMID 35831314]; TMED10 (IntAct/BioGRID) [PMID 9472029, 9751720]; TMED5 (BioGRID) [PMID 35271311]; TMED9 (IntAct/BioGRID) [PMID 9472029, 35271311]; TMEM237 (IntAct/BioGRID) [PMID 26638075]; TMEM33 (BioGRID) [PMID 35271311]; TMEM41B (BioGRID) [PMID 30352685]; TMT1A (BioGRID) [PMID 34079125]; TMX2 (BioGRID) [PMID 35271311]; TNFRSF10D (IntAct) [PMID 17353931]; TNIK (IntAct) [PMID 17353931]; TNIP1 (HPRD) [PMID 14743216]; TNIP2 (HPRD) [PMID 14743216]; TOMM70 (BioGRID) [PMID 31536960]; TP53 (BioGRID) [PMID 32807901]; TPTE (IntAct/BioGRID) [PMID 28330616]; TRIM14 (BioGRID) [PMID 29053956]; TRIM28 (BioGRID) [PMID 29955894]; TRIM37 (BioGRID) [PMID 32908313]; TRIM67 (BioGRID) [PMID 36215168]; TRIP10 (BioGRID) [PMID 26344197]; TSC22D1 (IntAct/BioGRID) [PMID 17353931]; TTI1 (BioGRID) [PMID 22863883]; TUBB (BioGRID) [PMID 26344197]; TUBB4B (BioGRID) [PMID 26344197].
COPB2 interacts with UBA5 (IntAct/BioGRID) [PMID 20562859]; UBE2M (BioGRID) [PMID 28581483]; UFL1 (BioGRID) [PMID 32807901]; UGT8 (BioGRID) [PMID 35271311]; UNC93B1 (IntAct/BioGRID) [PMID 30833792]; UNK (BioGRID) [PMID 25737280]; USP14 (BioGRID) [PMID 30425250]; USP5 (BioGRID) [PMID 35831314]; UVRAG (IntAct/DIP) [PMID 24056303]; VAPA (BioGRID) [PMID 35271311]; VAPB (BioGRID) [PMID 35271311]; VIRMA (BioGRID) [PMID 29507755]; WBP2 (BioGRID) [PMID 27578003]; WDHD1 (BioGRID) [PMID 35831314]; WDR5 (BioGRID) [PMID 33022573]; WEE2-AS1 (BioGRID) [PMID 36168628]; WWOX (BioGRID) [PMID 30619736]; XPO1 (BioGRID) [PMID 26673895]; XRN2 (DIP) [PMID 26751641]; YAP1 (BioGRID) [PMID 27684187, 35271311]; YBX1 (BioGRID) [PMID 35831314]; ZBTB2 (BioGRID) [PMID 33301849]; ZDHHC3 (BioGRID) [PMID 35271311]; ZFPL1 (BioGRID) [PMID 34079125]; ZNF326 (BioGRID) [PMID 35271311].
COPB2 interacts with ZNF598 (BioGRID) [PMID 28685749]; ZNF746 (BioGRID) [PMID 25315684]; ZRANB1 (BioGRID) [PMID 35944360]; ZW10 (IntAct/DIP/BioGRID) [PMID 24056303, 35271311].
COPB2 is in a complex with ARCN1 (IntAct) [PMID 14681455, 14729954, 17360540, 33378371]; CHUK (CORUM) [PMID 14743216]; COPA (IntAct) [PMID 14681455, 14729954, 17360540, 33378371]; COPB1 (IntAct) [PMID 14681455, 14729954, 17360540, 33378371]; COPE (IntAct) [PMID 14681455, 14729954, 17360540, 33378371]; COPG1 (IntAct) [PMID 14681455, 14729954, 17360540, 33378371]; COPG2 (IntAct) [PMID 14681455, 14729954, 17360540, 33378371]; COPZ1 (IntAct) [PMID 14681455, 14729954, 17360540, 33378371]; COPZ2 (IntAct) [PMID 14681455, 14729954, 17360540, 33378371]; IKBKG (CORUM) [PMID 14743216]; NFKB1 (CORUM) [PMID 14743216]; NFKB2 (CORUM) [PMID 14743216]; NFKBIA (CORUM) [PMID 14743216]; NFKBIE (CORUM) [PMID 14743216]; REL (CORUM) [PMID 14743216]; RELA (CORUM) [PMID 14743216]; SPAG9 (CORUM) [PMID 14743216]; TNIP1 (CORUM) [PMID 14743216]; TNIP2 (CORUM) [PMID 14743216].